# closure

Organism: Homo sapiens
Source: Harmonizome dataset GeneRIF Biological Term Annotations
Set type: biological term
Association: gene-biological term associations from literature-supported statements describing functions of genes
Measurement: association by literature curation

Genes (71):
- MAPK14 (mitogen-activated protein kinase 14)
- GRM2 (glutamate metabotropic receptor 2)
- SPARC (secreted protein acidic and cysteine rich)
- HOXD3 (homeobox D3)
- PCMTD1 (protein-L-isoaspartate (D-aspartate) O-methyltransferase domain containing 1)
- CAMP (cathelicidin antimicrobial peptide)
- FOXE3 (forkhead box E3)
- OCRL (OCRL inositol polyphosphate-5-phosphatase)
- KCNH2 (potassium voltage-gated channel subfamily H member 2)
- PAX3 (paired box 3)
- SOX2 (SRY-box transcription factor 2)
- GRIK2 (glutamate ionotropic receptor kainate type subunit 2)
- IQGAP1 (IQ motif containing GTPase activating protein 1)
- PGK1 (phosphoglycerate kinase 1)
- CXCL8 (C-X-C motif chemokine ligand 8)
- CAV1 (caveolin 1)
- SMARCA5 (SNF2 related chromatin remodeling ATPase 5)
- ABCC5 (ATP binding cassette subfamily C member 5)
- MYLK (myosin light chain kinase)
- MAPK3 (mitogen-activated protein kinase 3)
- CAT (catalase)
- FAP (fibroblast activation protein alpha)
- KRAS (KRas proto-oncogene, GTPase)
- ST18 (ST18 C2H2C-type zinc finger transcription factor)
- NPPB (natriuretic peptide B)
- TP53 (tumor protein p53)
- TIMP1 (TIMP metallopeptidase inhibitor 1)
- AHCY (adenosylhomocysteinase)
- HGF (hepatocyte growth factor)
- VSX2 (visual system homeobox 2)
- FN1 (fibronectin 1)
- ITGB1 (integrin subunit beta 1)
- VDAC1 (voltage dependent anion channel 1)
- IFNG (interferon gamma)
- ORAI1 (ORAI calcium release-activated calcium modulator 1)
- ANXA2 (annexin A2)
- CALCRL (calcitonin receptor like receptor)
- MAPK1 (mitogen-activated protein kinase 1)
- DPP4 (dipeptidyl peptidase 4)
- EGFR (epidermal growth factor receptor)
- MMP9 (matrix metallopeptidase 9)
- VIM (vimentin)
- CLCN1 (chloride voltage-gated channel 1)
- ERBB2 (erb-b2 receptor tyrosine kinase 2)
- CD1D (CD1d molecule)
- ABCC1 (ATP binding cassette subfamily C member 1 (ABCC1 blood group))
- TNC (tenascin C)
- LMNA (lamin A/C)
- CD1E (CD1e molecule)
- RHOA (ras homolog family member A)
- DKK1 (dickkopf Wnt signaling pathway inhibitor 1)
- MSX2 (msh homeobox 2)
- TOP1 (DNA topoisomerase I)
- GSK3B (glycogen synthase kinase 3 beta)
- EDN1 (endothelin 1)
- KCNA5 (potassium voltage-gated channel subfamily A member 5)
- MFRP (membrane frizzled-related protein)
- FGFR3 (fibroblast growth factor receptor 3)
- EGF (epidermal growth factor)
- FGF2 (fibroblast growth factor 2)
- JUN (Jun proto-oncogene, AP-1 transcription factor subunit)
- KCNB1 (potassium voltage-gated channel subfamily B member 1)
- MMP1 (matrix metallopeptidase 1)
- GRIA2 (glutamate ionotropic receptor AMPA type subunit 2)
- MTHFR (methylenetetrahydrofolate reductase)
- CD1C (CD1c molecule)
- GJB2 (gap junction protein beta 2)
- CD1B (CD1b molecule)
- FGFR1OP2 (FGFR1 oncogene partner 2)
- PDGFB (platelet derived growth factor subunit B)
- YAP1 (Yes1 associated transcriptional regulator)
